Disease: Intestinal Neoplasms
Species: Homo sapiens
Database: DisGeNET, all sources
UMLS: C0021841
Class: Neoplastic Process

Score 0.3 or more (12):
APC CTNNB1 KCNQ1 MUC2 PRKCA BAX BCL2 CDKN1A CDKN1B PRKCD XPA NR1H4

Score below 0.1, mostly text-mined (170):
PTGS2 TP53 GUCY2C HES1 MT-CO2 DCLK1 MTCO2P12 AKT1 CCND1 CEACAM5 DCN EGFR HIF1A IFNG IL6 MCC MLH1 MSH2 MYO1A PLA2G2A PROX1 SOX9 TCF4 AXIN2 LGR5
UNC5C KLF4 GDF15 FBXW7 NAT2 PARP1 JAG1 NR0B1 APOA1 APOBEC1 FAS ARRB2 BCL9 BID BLM KLF5 CASP3 CDC25A CDC42 CDH1 CDK2 CDK4 CDX2 CHRM3 CLU
LTB4R COL2A1 DIO2 EFNA1 EGF EPHB4 ERBB2 ERBB3 ETV4 F2R NR5A2 GAST B4GALNT1 GAS6 GCG GLI1 CXCR3 GSTM1 GSTT1 GUCA2A HDAC2 HSPA5 IGF2 IL4 CXCR2
IL10 CXCL10 ITGAM KDR KIT KRAS LEP LIF SMAD7 MDM2 MAP3K1 MIP MMP7 MPZ MUTYH MYC NFE2 NRDC NUP88 P2RX5 PDGFRA PIK3CA PIK3CB PIK3CD PIK3CG
PMP22 POMC PPARG PRKCB PRKCZ MAPK3 MAPK7 MAP2K1 MAP2K2 PRSS8 PSMD5 PTGDR PTGDS ROBO1 CXCL12 SELP SGK1 SPINT1 SPP1 SRC STAT6 ADAM17 TCF7L2 ZEB1 TFF2
TGFBR2 TGIF1 TIAM1 TLR4 TP53BP1 VHL VIP WNT5A GATD3 SPHK1 SMC3 GLP2R SLIT2 NTN1 ATG5 CARTPT GAB2 PDE10A SLC26A1 GADD45G RIPK3 CRIPTOP6 PHGDH GREM1 IL17C
HPGDS FOXP3 LEF1 IL23A ELP3 TNFRSF19 MUC13 SOX17 VASH2 MAP9 IL33 CABLES1 PRRT2 SAT2 NAXE IL23R BCL9L MIR34A GATD3B LOC110806263
